Phenotype: germ tube formation: decreased rate
Species: Candida albicans SC5314
Database: Candida Genome Database phenotype annotations
Description: Formation of an elongated evagination that develops from a yeast-form cell and continues growth to become a hyphal cell. The initiation of germ tube growth is referred to as the yeast-to-hyphal transition.

Genes whose perturbation gives this phenotype (2):
- VAC8 (protein anchor): null, homozygous diploid, classical genetics, decreased rate of hyphal germination but normal hyphal length PMID:38755250
- ALS1 (adhesin factor ALS1): null, homozygous diploid, classical genetics, Lee's medium PMID:15256583
